Transcription factor: MEOX2 (mesenchyme homeobox 2)
Species: Homo sapiens
Database: ChEA3, ARCHS4 co-expression library
Content: the 300 genes whose expression follows the factor's most closely across public RNA-seq samples

Co-expressed genes (300):
DKK2, HOXD12, WIF1, SOSTDC1, FZD1, SIX1, CDC50B, HOXD10, PNMA5, TMTC2, TGFB2, MEOX1, EDNRA, SCN4B, LAMA4, MAGEA4, COL14A1, ADAMTSL1, EPHA5, COL5A2, DDR2, PKDCC, HOXD9, EMILIN3, KANK4,
ECM2, LAMB2, TNMD, FZD4, CHRDL1, SPRY4, SORBS1, SEMA3G, TNFRSF19, PRRX1, ITIH5, AQP7, ADGRA3, NR2F1, PCDHGB1, GPD1, HOXD4, TSPAN9, EMP1, PLIN1, LEP, FHL1, PALMD, TNS1, GPIHBP1,
AMOTL1, TNS2, TRARG1, LAMB1, MCAM, COL15A1, LPL, AOC3, OSR1, ANGPTL2, COL16A1, EBF2, EGFLAM, NFATC4, ITGA7, LAMC1, GLT8D2, OLFML1, BTNL9, POU4F2, CIDEC, SIX4, CACNA1G, HSPB6, LTBP3,
ALX4, LTBP4, ADIPOQ, NID1, FKBP10, RNF144A, CYBRD1, ADGRA2, CST3, NR2F2, PCOLCE2, ANXA1, COL3A1, TLE1, CRTAP, GSN, SLIT3, SSPN, EGFL6, VIM, SPRY2, ADAMTS9, HSPA12B, CD300LG, SH3PXD2A,
HOXC10, LRP1, ATP13A4, IL13RA2, DPT, AGTR1, PCOLCE, OGN, ENPP6, SASH1, PHLDB1, WWTR1, TIMP4, ADH1B, ADCY6, SPARC, TMEM100, PRKD3, LIPE, CSPG4, THBS3, CAVIN1, HOXD11, POGLUT3, SERPINE2,
ACACB, CTBP2P8, COL4A2, HOXC6, PALM2AKAP2, HOXB3, PMP22, CLEC3B, ABCA8, ADCY4, PLIN4, HOXD3, GPAM, SELENON, ADAMTS15, ATP2B4, SYNPO, RASSF8, DLC1, PLAC9, FMOD, RETSAT, ZCCHC24, MMRN2, NRP2,
SPRY1, ADIRF, SNED1, DCHS1, NPR1, SH3D19, LAMA2, MYO1C, HMCN1, FSTL1, BBOX1, KCNIP2, TNXB, AQP1, COL5A1, GYG2, MSRB3, CIDEA, PDGFRB, C1QTNF1, ARHGEF40, HSPA12A, CBLN2, PPFIBP1, PAPSS1,
MRAS, EPB41L2, SCARA5, NFIX, EBF3, KANK2, ABI3BP, PNPLA2, COL4A1, CD36, IL17RD, VIT, FNDC1, FBLN2, FBXL7, INTS3, TANC1, MPDZ, MXRA5, COL9A3, SYTL5, DGAT2, FERMT2, EHD2, H6PD,
THBS4, TIMP2, TLN2, BOK, CAV1, MRC2, MIA, GAS1, SHC1, TRIM47, FABP4, SPTBN1, CDH11, ISLR, PLSCR4, PLAAT5, SRPX, PRDM6, MT3, ITGA1, DEFB132, DOCK1, POSTN, COL6A5, AIF1L,
SSC5D, ARHGEF17, EPAS1, NRP1, CDKN2C, OTOR, VWF, CCN4, HSPB2, ASPN, BPNT2, SVEP1, PLEKHG1, PLEKHA4, CALCRL, HOXD8, RAPGEF3, HERC2P2, HOXC4, GRIK3, EGFR, COL21A1, THRSP, NOTCH4, ATN1,
ATF7, MAP4, DUSP5P1, RBMS3, CLMP, JCAD, RSU1, MARVELD1, NFE2L1, CTDSP2, FAT4, FBN1, ROBO4, HOXC12, MGLL, GHR, SKI, PDZRN3, ZBTB47, MFAP5, LIMA1, CLEC14A, ABL1, RARG, SIK2,
SLC12A4, PRKACA, NEURL1B, SVIL, LAPTM4A, COL6A6, CDH5, RHOQ, SERTAD4, SERPINH1, FMO2, OLFM2, MMP2, KCTD12, RHOJ, ABCA10, EMILIN1, MAST2, FGFRL1, PFKFB1, SNTB2, CBLB, VKORC1L1, TNC, MXRA8
